Gene set: negative regulation of dauer larval development (GO:0061067)
Species: Caenorhabditis elegans
Database: WormEnrichr library GO Biological Process 2018
Set type: genes annotated to a Gene Ontology biological process

Genes (20):
daf-7 daf-28 daf-14 daf-1 ins-4 daf-25 daf-8 egl-3 lin-42 daf-2 egl-4 kpc-1 wts-1 lin-29 gcy-12 ins-2 daf-4 daf-11 ins-6 ins-3
